ZNF18 (zinc finger protein 18)
Homo sapiens, ChEA3 tissue library, endocrine glands

Content: genes co-expressed with the factor in samples of this tissue

Co-expressed genes (300):
GGTA1P, SEC14L3, CACNA1G, GCC1, CYP4F22, ADGRG4, RP11-560G2.2, MYB, CTD-2301A4.1, ZDHHC12, DCC, RP11-69M1.3, KCNC2, TBPL2, RP11-522B15.6, RP11-280O24.3, B9D1, UTS2B, ZNF584, MTCO1P14, GADD45G, RP11-606M12.1, RP11-745A24.2, FAM174C, RP11-254B13.4,
CHRM2, GPR12, PPP1R14A, VMAC, NUCLEOLINP1, SAMD15, SARDH, CTC-512J14.7, TACR2, MTX1, CHL1, C4BPA, ZNF425, MRPL24, GRIA3, DHRS7B, SRRD, TLR6, DUXAP7, RP11-209A2.1, RP11-382D8.5, MRE11, ENTREP3, MSANTD1, HNRNPA1P40,
CD180, DHX29, LYSET, TFIP11, KLRG1, PIGW, WASH2P, NDUFA8, ALDH8A1, ZNF492, SLC38A9, SYT9, DCAKD, GFRAL, TBC1D27P, CA14, CCDC157, PITPNA, OAS1, TMPRSS3, TNFRSF17, CD2BP2, ATP1B4, TUBBP1, MRPS9,
RNASEH2C, CACNA1F, SCML4, GOLGA6L22, RP11-425L10.1, MICOS13, MYOZ3, CHEK2, DNAJC24, RP11-475C16.1, ELOCP33, DNASE1L3, RP11-404O13.4, NFKB1, ZNF90P1, TNIP3, GMEB1, USP38, CTD-2062F14.2, WASL, OSBPL6, PHKG2, CCDC167, HFE, CTD-2184D3.1,
DECR2, CXorf38, HDAC4, ZNF321P, TRPM8, RALBP1, MYT1L, SLC61A1, NPAS3, MRPL14, SCHIP1, WDR89, COMMD3, SYTL4, TP53I13, RIMKLA, DPY19L2P2, TMEM67, RPL29P19, ZNF215, B3GNT4, KLF4, ARMH4, P4HA3, DAMA-236L13.20,
RTL8C, HSD3B7, POU5F1, HDHD5, ZNF404, ACTG1P17, NDUFAF3, CACNB4, TRIM34, COL21A1, ZNF780A, BGN, AURKAIP1, ACSS2, SLC23A3, RIC3, HSD17B2, RP11-386I23.1, ZNF660, SLC30A10, RPSAP75, ANKRD62, DGUOK, C4BPB, DADB-127H9.10,
CTD-2545G14.7, OPRK1, FAM204A, RP11-353H3.1, GADL1, AMPD3, NUDT6, SSR2, RP11-503N18.5, NGEF, RRM2, AC073065.3, HYLS1, HMGB1P39, FAM180A, ZNF396, SYT17, POLN, RP11-134G8.6, RP11-124D2.7, IAPP, PAG1, STAG1, GID4, TJAP1,
TMIGD2, COMMD3-BMI1, OSTC, PLEKHG2, CNPY4, FAM216A, NALF1, ASB18, SPRYD7, EPHA10, ZNF707, RP11-848P1.9, ICA1L, MOV10L1, PSMA1, CCDC117, TMEM156, STAC2, METTL8, ZNF169, NDN, STON1, LYRM7, CSNK2B, RP3-370M22.8,
TEDDM1, SNRPA1, RASL10B, EIF4E2, FLAD1, KCTD18, CORO7, TMEM115, DLEU1, RP11-465B22.3, KIAA2012, GPRIN3, ARSB, ST3GAL2, DLX6, FDPSP8, CFAP91, MTCO2P12, HAUS8, SPAAR, NOTCH4, MYO1F, PLXDC1, ZBED5, GUSBP2,
SLC25A45, AC006386.1, AC012005.1, FAM220A, NUAK2, DNM1, RP1-283E3.4, RP5-994D16.11, STAT1, FABP2, NSUN5P2, NAALADL2, MIR1915HG, TIMM21, KBTBD12, ZNF7, SH2D3A, RP11-15G8.1, RPSAP15, TXN2, SSX2IP, ZNF385C, RPL13P12, RP11-484L7.1, IL1RAP,
MTRNR2L7, SELENOH, RIOK1, NKAPD1, KMT5C, MIS12, RNF125, PRR19, BCAR3, UFD1, SRD5A1, YTHDC2, NSUN6, RP11-270M14.1, SCAND2P, ZFP92, FZD3, RP11-10O17.1, BCL2L15, RRN3P1, ZNF573, EVI5L, WDR54, FXN, ALKBH4,
GPALPP1, SLC25A33, PIK3CD, CA5A, SBSPON, NTRK3, LETM1, ERVMER34-1, PARP6, CTSW, PLEK2, ERI3, CHAF1B, POGLUT1, DENND3, ZNF684, CROCCP3, NEK9, RAB33B, RRS1, ZNF284, TMEM154, ARMC10, RP11-93O17.2, RDH16
